male infertility due to globozoospermia
Homo sapiens, Alliance of Genome Resources disease annotations

A spermatogenic failure characterized by male infertility caused by the majority of spermatozoa having round heads and acrosome defects.

Identifier: DOID:0112312
Synonyms: globozoospermia; globozoospermias; globozoospermia syndrome; male infertility due to round-headed spermatozoa
Parent terms: is a spermatogenic failure; is a Teratozoospermia
Child terms with annotated genes: spermatogenic failure 6 (1); spermatogenic failure 66 (1); spermatogenic failure 67 (1); spermatogenic failure 85 (1); spermatogenic failure 9 (1)
Evidence codes: IEA electronic annotation

Associated genes (2):
- HSP90B2P (heat shock protein 90 beta family member 2, pseudogene): implicated via orthology, IEA based on Hsp90b1 (Mmu)
- HSP90B1 (heat shock protein 90 beta family member 1): implicated via orthology, IEA based on Hsp90b1 (Mmu)

Further genes annotated to more specific terms (5):
CCDC62, DPY19L2, SPACA1, SPATA16, ZPBP
